Organism: Rattus norvegicus
Source: Gene Ontology annotations
Aspect: molecular function
Evidence codes: IDA direct assay; IEA electronic annotation; ISO sequence orthology; ISS sequence or structural similarity

Genes annotated directly (4):
- Aoc1: enables, IDA (has input metronidazole) PMID:7626074; ISS; IEA; ISO
- Doxl1 (diamine oxidase-like protein 1): enables, IEA
- Doxl2 (diamine oxidase-like protein 2): enables, IEA
- Svs1 (seminal vesicle secretory protein 1): enables, IEA

GO term: putrescine oxidase activity
Catalysis of the reaction: H2O + O2 + putrescine = 4-aminobutanal + H2O2 + NH4+.
Identifier: GO:0050232
Synonyms: putrescine:oxygen oxidoreductase (deaminating)
Parent terms: is a diamine oxidase activity
